Human Inh L1-2 VIP EXPH5
Homo sapiens, Enrichr library Allen Brain Atlas 10x scRNA 2021

Set type: marker genes of a cell type
Resource: https://portal.brain-map.org/

Up-regulated or higher (22):
CCDC184, CCNG2, CFAP20DC-AS1, CRY1, DPF3, FNDC3B, HRH3, IGFBP5, IRS1, KLF3-AS1, LOC101926917, LOC105370499, LRRC1, LRRN1, OBSL1, PCBP4, PLS1, POLB, RGS17, SEZ6, SLC24A4, TBL1X

Down-regulated or lower (40):
- AGPAT4 (1-acylglycerol-3-phosphate O-acyltransferase 4)
- APBB2 (amyloid beta precursor protein binding family B member 2)
- ATL1 (atlastin GTPase 1)
- CACNA1B (calcium voltage-gated channel subunit alpha1 B)
- CACNG3 (calcium voltage-gated channel auxiliary subunit gamma 3)
- CHL1 (cell adhesion molecule L1 like)
- CLCC1 (chloride channel CLIC like 1)
- CLVS2 (clavesin 2)
- DLGAP2 (DLG associated protein 2)
- DOCK9 (dedicator of cytokinesis 9)
- DYNC1I2 (dynein cytoplasmic 1 intermediate chain 2)
- EFNA5 (ephrin A5)
- FLRT2 (fibronectin leucine rich transmembrane protein 2)
- GRIA3 (glutamate ionotropic receptor AMPA type subunit 3)
- KCNB2 (potassium voltage-gated channel subfamily B member 2)
- LIN7A (lin-7 cell polarity scaffold A)
- LRRTM3 (leucine rich repeat transmembrane neuronal 3)
- MARK1 (microtubule affinity regulating kinase 1)
- MGAT4C (MGAT4 family member C)
- MSRA (methionine sulfoxide reductase A)
- NCAM2 (neural cell adhesion molecule 2)
- NETO2 (neuropilin and tolloid like 2)
- NKAIN2 (sodium/potassium transporting ATPase interacting 2)
- OSBPL10 (oxysterol binding protein like 10)
- PACRG (parkin coregulated)
- PALS2 (protein associated with LIN7 2, MAGUK p55 family member)
- PLPPR4 (phospholipid phosphatase related 4)
- RGS4 (regulator of G protein signaling 4)
- RGS7BP (regulator of G protein signaling 7 binding protein)
- SCAI (suppressor of cancer cell invasion)
- SERPINI1 (serpin family I member 1)
- SHANK2 (SH3 and multiple ankyrin repeat domains 2)
- SOX5 (SRY-box transcription factor 5)
- SPOCK1 (SPARC (osteonectin), cwcv and kazal like domains proteoglycan 1)
- SRRM3 (serine/arginine repetitive matrix 3)
- SV2B (synaptic vesicle glycoprotein 2B)
- TMEM65 (transmembrane protein 65)
- TSPAN5 (tetraspanin 5)
- UCHL1 (ubiquitin C-terminal hydrolase L1)
- XYLT1 (xylosyltransferase 1)
